Organism: Drosophila melanogaster
Source: Alliance of Genome Resources curated wild-type expression

Genes expressed here (1):
- Drice (Death related ICE-like caspase): (spermatogenesis, immunohistochemistry) PMID:12737804; (adult stage, immunohistochemistry) PMID:12737804

Structure: waste bag
After individualization of spermatids, the excess cytoplasm and organelles are dumped in a waste bag at the tail end of the spermatid cyst. This bag pinches off and eventually degrades.
Identifier: FBbt:00004946
Parent terms: is a acellular anatomical structure; is a male-specific anatomical entity; part of testis
